Compounds and their targets, Probes & Drugs
Organism: Homo sapiens

GUANOSINE-2',3'-O-METHYLIDENEPHOSPHONATE: PNP (inhibitor)
GUANOSINE-2',3'-O-ETHYLIDENEPHOSPHONATE: PNP (inhibitor)
PD006422: PNP (inhibitor)
Ribose-1-Phosphate: PNP (inhibitor)
PD007478: PNP (inhibitor)
PD059389: PNP (inhibitor)
PD059982: PNP (inhibitor)
forodesine: PNP (inhibitor; biochemical pActivity 10.14; drug target); PUNA (biochemical pActivity 7.38)
ULODESINE: PNP (inhibitor; biochemical pActivity 10.18; drug target)
Immucillin-G: PNP (inhibitor; biochemical pActivity 10.38)
PELDESINE: PNP (inhibitor; biochemical pActivity 7.46)
PD006454: PNP (inhibitor; biochemical pActivity 7.7)
PF-07853578: PNPLA3 (binding agent; biochemical pActivity 8.28)
INHIBITOR Q8467 OF DUPONT MERCK: POL (biochemical pActivity 10.24)
Ro-9187: POL (biochemical pActivity 10.52)
FNC-TP: POL (biochemical pActivity 10.52)
XV638: POL (biochemical pActivity 10.57)
SD146: POL (biochemical pActivity 10.62)
DMP-851: POL (biochemical pActivity 10.68)
PD165780: POL (biochemical pActivity 4.03)
PD011286: POL (biochemical pActivity 4.46)
PD121330: POL (biochemical pActivity 4.52)
PD243666: POL (biochemical pActivity 4.57); RNASEH1 (biochemical pActivity 4.3)
PD243661: POL (biochemical pActivity 4.65)
HEPT: POL (biochemical pActivity 4.77; cellular pActivity 5.3); GAG-POL (inhibitor)
PD180319: POL (biochemical pActivity 4.8)
PD179460: POL (biochemical pActivity 4.8); KMT2A (biochemical pActivity 5.5)
PD180317: POL (biochemical pActivity 4.82)
PD180307: POL (biochemical pActivity 4.92)
PD180322: POL (biochemical pActivity 4.92)
PD180325: POL (biochemical pActivity 4.92)
HIV-1 inhibitor-54: POL (biochemical pActivity 4.92)
EMTRICITABINE 5'-TRIPHOSPHATE: POL (biochemical pActivity 4.92); POLG (biochemical pActivity 4.2)
WAY-389624: POL (biochemical pActivity 4.95)
PD180310: POL (biochemical pActivity 5.0)
PD180330: POL (biochemical pActivity 5.0)
NSC-625487: POL (biochemical pActivity 5.01)
PD180312: POL (biochemical pActivity 5.04)
PD243383: POL (biochemical pActivity 5.04)
PD180337: POL (biochemical pActivity 5.06)
